Organism: Homo sapiens
Source: DSigDB
Evidence: PubChem bioassay activity

Targets (28):
- ABHD5 (abhydrolase domain containing 5, lysophosphatidic acid acyltransferase)
- ADRB2 (adrenoceptor beta 2)
- ARNT (aryl hydrocarbon receptor nuclear translocator)
- ATG4B (autophagy related 4B cysteine peptidase)
- BCL2L1 (BCL2 like 1)
- CRHBP (corticotropin releasing hormone binding protein)
- CRHR2 (corticotropin releasing hormone receptor 2)
- DNMT1 (DNA methyltransferase 1)
- FEN1 (flap structure-specific endonuclease 1): Potency 19.9526 uM
- GSTO1 (glutathione S-transferase omega 1)
- IDE (insulin degrading enzyme)
- IL1B (interleukin 1 beta)
- MCL1 (MCL1 apoptosis regulator, BCL2 family member)
- NR2E3 (nuclear receptor subfamily 2 group E member 3)
- PAFAH2 (platelet activating factor acetylhydrolase 2)
- PLA2G1B (phospholipase A2 group IB)
- PLA2G7 (phospholipase A2 group VII)
- PLIN5 (perilipin 5)
- POLH (DNA polymerase eta): Potency 7.0795 uM
- POLI (DNA polymerase iota): Potency 12.5893 uM
- POLK (DNA polymerase kappa): Potency 22.3872 uM
- PPP1CA (protein phosphatase 1 catalytic subunit alpha)
- SUMO1 (small ubiquitin like modifier 1)
- TACC3 (transforming acidic coiled-coil containing protein 3)
- TNNC1 (troponin C1, slow skeletal and cardiac type)
- TNNI3 (troponin I3, cardiac type)
- TNNT2 (troponin T2, cardiac type)
- WRN (WRN RecQ like helicase): Potency 44.6684 uM

Compound: indocyanine green
